Organism: Saccharomyces cerevisiae S288C
Source: Alliance of Genome Resources disease annotations
Evidence codes: IEA electronic annotation

Associated genes (1):
- TEP1 (putative phosphatidylinositol-3,4,5-trisphosphate 3-phosphatase): implicated via orthology, IEA based on PTEN (Hsa)

Further genes annotated to more specific terms (105):
CRS1, SNU114, ERG25, SPC97, TOM1, NAN1, ARF2, TRM10, KIP2, SEC26, RPL10, KAE1, ERG26, DED81, MNN14, RSP5, BPH1, RRP7, YIP1, DYN1, LIA1, ALA1, ASN1, CAK1, BUB1,
PSA1, PMT2, CGI121, BNI1, TTI1, ARF1, NUP84, PHO85, SES1, SER1, SER3, CKI1, SMC5, NCS2, HRR25, MNN4, TPP1, SEC27, HYP2, NHP6A, PMT6, ECM16, TUB2, GCD11, TUB4,
PMT4, RIM20, SER33, YCS4, TUB1, PMT3, MAD2, HUL5, NHX1, FMO1, SRB4, MAD3, WRS1, BUD32, PCC1, ACT1, BMH1, MAD1, FIG4, ASN2, ANB1, PUS7, DPH1, VPS13, PCH2,
YHP1, YOS1, SEC7, KIP1, SUA5, ECO1, GYP8, NUP133, TFC4, PPX1, DNA2, SGS1, BMH2, CIN8, TOR2, CDC8, CSL4, TRM82, TUB3, ABF2, PAC1, RAD50, PRE7, TOR1, RHB1,
MMS21, MEC1, TPC1, DOA1, BRN1

Disease: complex cortical dysplasia with other brain malformations
A brain disease characterized by aberrant neuronal migration and disturbed axonal guidance resulting in variable brain malformations.
Identifier: DOID:0090131
Synonyms: CDCBM; cerebral cortical dysplasia; cerebral cortical dysplasias; Cortical Development Malformation; Cortical Dysplasia; Cortical Dysplasias
Parent terms: is a Nervous System Malformations; is a brain disease
Child terms with annotated genes: complex cortical dysplasia with other brain malformations 13 (1); complex cortical dysplasia with other brain malformations 15 (1); complex cortical dysplasia with other brain malformations 7 (2); complex cortical dysplasia with other brain malformations 5 (1); complex cortical dysplasia with other brain malformations 6 (1); complex cortical dysplasia with other brain malformations 1 (1); complex cortical dysplasia with other brain malformations 4 (1); CK syndrome (1); Malformations of Cortical Development, Group III (3); Malformations of Cortical Development, Group II (23); Malformations of Cortical Development, Group I (84)
